# GO Cellular Component 2013

Organism: Homo sapiens
Source: Enrichr library Enrichr Libraries Most Popular Genes
Set type: genes that appear most often in gene set libraries or data types
Resource: http://amp.pharm.mssm.edu/Enrichr

Genes (114):
- ABCA1 (ATP binding cassette subfamily A member 1)
- ABCA3 (ATP binding cassette subfamily A member 3)
- ABCB1 (ATP binding cassette subfamily B member 1)
- ADAM17 (ADAM metallopeptidase domain 17)
- ADRB2 (adrenoceptor beta 2)
- AIFM3 (AIF family member 3)
- ALS2 (alsin Rho guanine nucleotide exchange factor ALS2)
- AMOT (angiomotin)
- AP1G2 (adaptor related protein complex 1 subunit gamma 2)
- APOB (apolipoprotein B)
- APP (amyloid beta precursor protein)
- APPL1 (adaptor protein, phosphotyrosine interacting with PH domain and leucine zipper 1)
- ATP2A1 (ATPase sarcoplasmic/endoplasmic reticulum Ca2+ transporting 1)
- ATP2A2 (ATPase sarcoplasmic/endoplasmic reticulum Ca2+ transporting 2)
- ATP7A (ATPase copper transporting alpha)
- ATP7B (ATPase copper transporting beta)
- BAX (BCL2 associated X, apoptosis regulator)
- BCL10 (BCL10 immune signaling adaptor)
- BCL2 (BCL2 apoptosis regulator)
- BID (BH3 interacting domain death agonist)
- BIRC5 (baculoviral IAP repeat containing 5)
- BNIP1 (BCL2 interacting protein 1)
- BNIP3 (BCL2 interacting protein 3)
- BRCA2 (BRCA2 DNA repair associated)
- CAV1 (caveolin 1)
- CAV2 (caveolin 2)
- CD2AP (CD2 associated protein)
- CD36 (CD36 molecule (CD36 blood group))
- CD4 (CD4 molecule)
- CD44 (CD44 molecule (IN blood group))
- CD8B (CD8 subunit beta)
- CDH1 (cadherin 1)
- CEP290 (centrosomal protein 290)
- CLCN3 (Cl-/H+ antiporter 3)
- CLN3 (CLN3 lysosomal/endosomal transmembrane protein, battenin)
- CLN5 (CLN5 lysosomal BMP synthase)
- CORO1A (coronin 1A)
- CSPG5 (chondroitin sulfate proteoglycan 5)
- CTLA4 (cytotoxic T-lymphocyte associated protein 4)
- CTNNB1 (catenin beta 1)
- DNAJA3 (DnaJ heat shock protein family (Hsp40) member A3)
- DST (dystonin)
- ECE1 (endothelin converting enzyme 1)
- ECPAS (Ecm29 proteasome adaptor and scaffold)
- EGFR (epidermal growth factor receptor)
- FURIN (furin, paired basic amino acid cleaving enzyme)
- GCHFR (GTP cyclohydrolase I feedback regulator)
- GHRHR (growth hormone releasing hormone receptor)
- GOPC (golgi associated PDZ and coiled-coil motif containing)
- GP1BA (glycoprotein Ib platelet subunit alpha)
- HPS1 (HPS1 biogenesis of lysosomal organelles complex 3 subunit 1)
- HSP90B1 (heat shock protein 90 beta family member 1)
- HSPA5 (heat shock protein family A (Hsp70) member 5)
- HSPD1 (heat shock protein family D (Hsp60) member 1)
- IGF2R (insulin like growth factor 2 receptor)
- IL15 (interleukin 15)
- INSR (insulin receptor)
- ITGB1 (integrin subunit beta 1)
- KL (klotho)
- LAMP2 (lysosome associated membrane protein 2)
- LIG4 (DNA ligase 4)
- LMAN2L (lectin, mannose binding 2 like)
- LRPPRC (leucine rich pentatricopeptide repeat containing)
- LRRC7 (leucine rich repeat containing 7)
- MALL (mal, T cell differentiation protein like)
- MAP1S (microtubule associated protein 1S)
- MS4A1 (membrane spanning 4-domains A1)
- MYH6 (myosin heavy chain 6)
- MYH7 (myosin heavy chain 7)
- MYH9 (myosin heavy chain 9)
- MYO6 (myosin VI)
- NUP62 (nucleoporin 62)
- PGM5 (phosphoglucomutase 5)
- PHB1 (prohibitin 1)
- PML (PML nuclear body scaffold)
- PPP2R1A (protein phosphatase 2 scaffold subunit Aalpha)
- PPT1 (palmitoyl-protein thioesterase 1)
- PSEN1 (presenilin 1)
- PTPRM (protein tyrosine phosphatase receptor type M)
- RAB35 (RAB35, member RAS oncogene family)
- RAE1 (ribonucleic acid export 1)
- RYR1 (ryanodine receptor 1)
- S100A7 (S100 calcium binding protein A7)
- SDHC (succinate dehydrogenase complex subunit C)
- SELP (selectin P)
- SLC25A3 (solute carrier family 25 member 3)
- SLC25A4 (solute carrier family 25 member 4)
- SLC30A3 (solute carrier family 30 member 3)
- SLC30A5 (solute carrier family 30 member 5)
- SLC9A6 (solute carrier family 9 member A6)
- SMC3 (structural maintenance of chromosomes 3)
- SNCA (synuclein alpha)
- SOD1 (superoxide dismutase 1)
- SORT1 (sortilin 1)
- SPINK5 (serine peptidase inhibitor Kazal type 5)
- STEAP2 (STEAP2 metalloreductase)
- STS (steroid sulfatase)
- STX6 (syntaxin 6)
- STX8 (syntaxin 8)
- TAF10 (TATA-box binding protein associated factor 10)
- TAF12 (TATA-box binding protein associated factor 12)
- TAF5 (TATA-box binding protein associated factor 5)
- TAPBP (TAP binding protein)
- TH (tyrosine hydroxylase)
- TMED10 (transmembrane p24 trafficking protein 10)
- TMED2 (transmembrane p24 trafficking protein 2)
- TP53 (tumor protein p53)
- TRAPPC4 (trafficking protein particle complex subunit 4)
- TRIM27 (tripartite motif containing 27)
- VAMP7 (vesicle associated membrane protein 7)
- VDAC1 (voltage dependent anion channel 1)
- VPS4B (vacuolar protein sorting 4 homolog B)
- VWF (von Willebrand factor)
- ZYX (zyxin)
